# negative regulation of actin nucleation

Organism: Mus musculus
Source: Gene Ontology annotations
Aspect: biological process
Evidence codes: IBA biological aspect of ancestor; IEA electronic annotation; ISO sequence orthology; ISS sequence or structural similarity

Any process that stops, prevents, or reduces the frequency, rate or extent of actin nucleation, the initial step in the formation of an actin filament in which actin monomers combine to form a new filament.

Genes annotated directly (2):
- Coro1a (coronin, actin binding protein 1A): involved in, IEA; ISO
- Arpin (actin-related protein 2/3 complex inhibitor): involved in, IEA; ISS; IBA; ISO

Further genes annotated to more specific terms (7):
Coro1b Ctnna2 Dnai3 Gmfb Gmfg Hip1r Pick1

Identifier: GO:0051126
Synonyms: down regulation of actin nucleation; down-regulation of actin nucleation; downregulation of actin nucleation
Parent terms: is a regulation of actin nucleation; is a negative regulation of cytoskeleton organization; is a negative regulation of supramolecular fiber organization
Regulates: negatively regulates actin nucleation
Child terms with annotated genes: negative regulation of Arp2/3 complex-mediated actin nucleation (7)
